# ICC137

Organism: Homo sapiens
Source: Harmonizome dataset DepMap CRISPR Gene Dependency
Set type: cell line
Association: gene-cell line associations by sensitivity of cell line to gene knockdown
Measurement: relative cell proliferation

Intrahepatic Cholangiocarcinoma cell line (Cancer Dependency Map)

Genes (257):
HTN3, ADAM30, SLC12A5, NMBR, TEX264, WNT3, SQSTM1, IRAG1, CMTM5, ACTL9, FGFR2, LDAF1, RELB, ZNF3, KCNS1, AGTR1, FGF4, OR10G3, MYL11, DIRAS3, ELAVL4, SYNDIG1, OR5AC2, FOXB2, ABCG5,
MARK4, YIF1B, OR11H4, BEST1, WFDC3, BIN2, PLTP, TMEM98, CMYA5, AGBL4, SLC11A2, GZMB, MS4A13, LYRM9, TBX6, FGF3, LRIG2, NEXMIF, DYSF, CCL25, HIPK4, UNC45B, SLC22A11, SIPA1L3, SST,
ASIC1, RIPOR3, ITGAD, DMBX1, GSG1L, KRTAP5-9, CD101, ADAMTS2, FOXI2, SLC22A12, PRR19, PEX5, KRT79, HOXB2, SLC22A17, NOTO, RFFL, BPIFA2, TRO, PLA2G4F, TUBB4A, GM2A, SBK1, ARGFX, ACTG2,
GSTM2, SPRYD3, PF4V1, KCNA3, OR4K15, RAB5C, CFAP100, RNASE3, ABCA4, MCOLN2, WNT9B, ATP6V0A1, HOXC12, KRT5, VPS8, FOXA2, OR4K13, FMNL3, ZNF155, CCNB1IP1, WFDC10B, GYG1, FFAR1, OR5AN1, GZMH,
ASB12, PMP2, PRDM8, KRT85, RNF41, TCF7, OR10Q1, CHP2, ZNF284, GAREM1, OCSTAMP, SPATS2, KMT2B, PTP4A1, TREM2, BEND5, PSG1, OR4X1, KIAA1755, FAM171A2, CCL22, EN1, CCL17, TOMM6, KRT1,
NDRG2, ZNF233, MROH7, TAF15, IGHMBP2, ZNF229, KCND3, SCGB1D1, IMPDH1, LTB4R2, SLC46A2, RAB41, ZFHX2, ANG, KRT6A, EMX2, TESMIN, OTOA, AKR1B1, GPR137, IGSF8, DNAAF5, SLC22A16, ZBTB7B, HNRNPA3,
OR5B12, MSC, HDGFL1, RTN1, ERICH5, C6orf136, GNA14, RRAGD, CLIC6, TRIB1, SMAD6, CXCR5, PSG11, TMEM253, KPNA2, CPQ, FKBP8, OR5B21, KRTAP15-1, KRT72, COX6A2, RNASE9, PRLHR, HOXC4, PCNP,
IPO4, ATP1B4, B3GNT8, CBLN3, C1QTNF4, SGTB, CCL7, CCL16, KRT18, OR4M1, PPY, CRNN, INSL3, ALAS1, CARMIL3, PNLIPRP1, TFG, TET3, MUSTN1, HADHA, GFRA3, OR1L8, LMO1, SORCS3, MTX2,
HLA-DQB2, JPH2, NRP2, NMNAT1, ZNF674, PCGF2, NHLH1, RFC1, DUOXA1, PF4, ACTBL2, LAT2, POTEH, ITGA5, QPRT, COL9A1, PIRT, GALNT17, HOXC6, SEC31B, SFRP1, GALNT6, COL8A1, FABP12, AAAS,
RARB, BPIFA3, GSTM4, ZNF285, ST6GALNAC6, FBXL19, CELF4, TF, CPT1A, SLC32A1, ABHD4, IL36A, VCPIP1, TRIM16, PSG6, HSD3B1, HEXIM2, SPTY2D1, RAX, HHIP, SUN5, TIMM8A, ZNF679, GSTM5, GORASP1,
SHROOM3, EVI2B, DOK5, FRZB, PSG8, PSG2, LHFPL5

Link: https://depmap.org/portal/cell_line/ACH-001839
